Organism: Caenorhabditis elegans
Source: Gene Ontology annotations
Aspect: biological process
Evidence codes: IMP mutant phenotype

Genes annotated directly (1):
- mcu-1 (Calcium uniporter protein, mitochondrial): involved in, IMP PMID:25313960

GO term: regulation of wound healing
Any process that modulates the rate, frequency, or extent of the series of events that restore integrity to a damaged tissue, following an injury.
Identifier: GO:0061041
Parent terms: is a regulation of response to wounding
Regulates: regulates wound healing
